microRNA set: thiamine diphosphate biosynthetic process (GO:0009229)
Species: Homo sapiens
Database: miEAA, GO Annotations indirect mature

microRNAs (14):
- hsa-miR-106a-5p
- hsa-miR-106b-5p
- hsa-miR-17-5p
- hsa-miR-20a-5p
- hsa-miR-20b-5p
- hsa-miR-3064-3p
- hsa-miR-371a-3p
- hsa-miR-4704-3p
- hsa-miR-4717-3p
- hsa-miR-519d-3p
- hsa-miR-526b-3p
- hsa-miR-548az-5p
- hsa-miR-548t-5p
- hsa-miR-93-5p
